# negative regulation of lipid biosynthetic process

Organism: Sus scrofa
Source: Gene Ontology annotations
Aspect: biological process
Evidence codes: IEA electronic annotation

Any process that stops, prevents, or reduces the frequency, rate or extent of the chemical reactions and pathways resulting in the formation of lipids.

Genes annotated directly (2):
- ASXL3 (ASXL transcriptional regulator 3): involved in, IEA
- GPER1 (G protein-coupled estrogen receptor 1): involved in, IEA

Further genes annotated to more specific terms (31):
- COP1 (COP1 E3 ubiquitin ligase)
- KLHL25 (kelch like family member 25)
- PROX1 (prospero homeobox 1)
- ABCA2 (ATP binding cassette subfamily A member 2)
- BMP2 (bone morphogenetic protein 2)
- NR0B1 (nuclear receptor subfamily 0 group B member 1)
- APOC3 (apolipoprotein C3)
- NFKB1 (nuclear factor kappa B subunit 1)
- PDGFB (platelet derived growth factor subunit B)
- SNAI1 (snail family transcriptional repressor 1)
- PRL (prolactin)
- SIK1 (salt inducible kinase 1)
- FGF19 (fibroblast growth factor 19)
- TMX1 (thioredoxin related transmembrane protein 1)
- FANCD2OS (FANCD2 opposite strand)
- APOE (apolipoprotein E)
- KIF12 (kinesin family member 12)
- INSIG1 (insulin induced gene 1)
- DCAF5 (DDB1 and CUL4 associated factor 5)
- SPHK1 (sphingosine kinase 1)
- ANGPTL4 (angiopoietin like 4)
- SNAI2 (snail family transcriptional repressor 2)
- PRMT3 (protein arginine methyltransferase 3)
- CHLSN (cholesin)
- MARCHF6 (membrane associated ring-CH-type finger 6)
- F1RTW1
- WDTC1 (WD and tetratricopeptide repeats 1)
- UBR4 (ubiquitin protein ligase E3 component n-recognin 4)
- BRCA1 (BRCA1 DNA repair associated)
- ERLIN2 (ER lipid raft associated 2)
- GGCX (gamma-glutamyl carboxylase)

Identifier: GO:0051055
Synonyms: down regulation of lipid biosynthetic process; down-regulation of lipid biosynthetic process; downregulation of lipid biosynthetic process; negative regulation of lipid anabolism; negative regulation of lipid biosynthesis; negative regulation of lipid formation
Parent terms: is a negative regulation of biosynthetic process; is a negative regulation of lipid metabolic process; is a regulation of lipid biosynthetic process
Regulates: negatively regulates lipid biosynthetic process
Child terms with annotated genes: negative regulation of triglyceride biosynthetic process (2); negative regulation of steroid biosynthetic process (16); negative regulation of fatty acid biosynthetic process (10); negative regulation of phospholipid biosynthetic process (2); negative regulation of sphingolipid biosynthetic process (2); negative regulation of retinoic acid biosynthetic process (1)
